Transcription factor: MBD3 (methyl-CpG binding domain protein 3)
Species: Homo sapiens
Database: ChEA3 tissue library, retina
Content: genes co-expressed with the factor in samples of this tissue

Co-expressed genes (300):
LMF2 TSPO ABHD17A CCDC61 PIGQ CENPB SYDE1 JOSD2 NCLN RAVER1 GIPC1 TMEM250 TSPAN4 UNC45A ZNF628 AGPAT2 SH3GL1 SLC10A3 NACC1 SIRT6 MAP3K11 FAM174C ZNF579 HOMER3 BCAR1
RPLP1 GGN ZNF837 TP53I13 TM9SF1 POLR2E COMT RAB34 AKT1S1 SLC52A2 ARHGDIA B9D2 ZNF668 TRAF7 INF2 TRIP6 SLC35B2 RITA1 CHST14 TOR4A CTB-50L17.10 GNB2 SURF4 DGKQ TIMM13
RPS6KA4 MPG KIAA2013 PTBP1 SLC25A39 SIX5 ELOVL1 FPGS SLC38A12 LZTS2 BCKDK RNPEPL1 SLC39A13 MCIDAS CPTP AP2S1 PRR22 KIF1C CCDC102A BRI3 TUBGCP2 PCNX3 UNC93B1 ADAT3 PSMB10
ARPC4 AP5B1 NELFB TRABD PRKCSH CD151 HGS TEN1 SDF4 GALK1 GMEB2 COASY MBOAT7 AC112497.1 FZR1 NADK IPO4 MARVELD1 GPX1 RFX1 MRPL12 MGAT4B ICAM3 MAP1S INPPL1
B3GNT9 FBXW5 SLC75A1 MVB12A DNASE1L1 HDAC10 HSPB1 TRMT2A TMEM102 APEX2 TMEM115 BORCS8-MEF2B PTPA YIPF2 LMAN2 STX10 FAH CAPN1 FBXL9P ATG2A BCL2L12 HPS1 TRADD TST PNKP
CSNK1G2 TRIM28 BABAM1 GFUS BCAT2 TMEM161A SCRIB SEPTIN9 SLC2A4RG SCAF1 PGLS RAB32 XKR8 SNAPC2 MVP TALDO1 TMEM121 TMUB1 YIF1B GALE TUBB6 SLC25A10 SLC35E4 SCRN2 DECR2
FZD2 CANT1 ABL1 ARAP1 C1QTNF12 ARHGEF1 SHKBP1 SF3A2 ADAM15 TNS3 CDC42EP1 SEC13 ERCC2 SIGMAR1 EMD PSMB8 ZDHHC16 RABL6 C11orf68 DDX54 UROD PLEKHJ1 INTS1 ZNF524 LRP10
SLC33A2 PARP3 MOGS TMED1 RFXANK RNH1 STX4 TBL3 SLC38A10 PPP6R1 DDA1 HGH1 TMEM129 GRWD1 PIEZO1 CYB5R3 SRM FDX2 TSEN34 CHPF2 NME4 ZDHHC12 DAPK3 DAP MRM1
IKBKG ZDHHC8 SCO2 TMCO4 CIB1 RAB5C TP53I3 MED15 ZNF205 NCKAP5L POLDIP2 CA5BP1 GMPPB VPS9D1 NAGS ISOC2 PES1 PGAP6 AKT1 TAX1BP3 TMEM256-PLSCR3 VPS37B APRT PPM1F DDOST
NACC2 EPHB4 TNFRSF1A HPS6 ZBTB42 TTYH3 NOC4L ARFGAP1 SZRD1 SLC12A4 GBA1 PPARD ABHD16B SPPL2B MSN GIT1 SLC16A3 GSTT2B RNF224 NTN4 STRN4 SLC35C1 CMC4 TPRA1 TSSK6
BCL9L ABCB8 TOMM34 CTU2 IL17RC PTTG1IP XYLT2 TLNRD1 TELO2 RBM42 POLR2L CORO1B SLC25A1 PIGT POLRMT MAP2K2 YIF1A DGKZ NUDT22 FAM234A GNA11 ZGPAT ECHS1 C19orf47 TMED9
PTPN1 PLOD3 SYMPK TLCD1 B3GALT6 THAP4 S100A16 NUDT18 TBC1D9B RHBDF1 SCARF2 COPE MRPS12 AGRN GPAA1 EPHX4 HSF1 RP11-565P22.6 SPATC1L SORBS3 PPIF LRRC8E RAB43 RPUSD1 IFRD2
